# actin filament

Organism: Xenopus tropicalis
Source: Gene Ontology annotations
Aspect: cellular component
Evidence codes: IBA biological aspect of ancestor; IEA electronic annotation; ISS sequence or structural similarity

A filamentous structure formed of a two-stranded helical polymer of the protein actin and associated proteins. Actin filaments are a major component of the contractile apparatus of skeletal muscle and the microfilaments of the cytoskeleton of eukaryotic cells. The filaments, comprising polymerized globular actin molecules, appear as flexible structures with a diameter of 5-9 nm. They are organized into a variety of linear bundles, two-dimensional networks, and three dimensional gels. In the cytoskeleton they are most highly concentrated in the cortex of the cell just beneath the plasma membrane.

Genes annotated directly (2):
- fmn1 (formin 1): located in, IEA
- wdr1 (WD repeat domain 1): located in, ISS

Genes annotated directly: is active in, IBA (28):
acta1 actc1 actg1 afap1 coro1a coro1c coro2a coro2b coro6 coro7 diaph1 diaph2 diaph3 lcp1 LOC100496364 MGC76092 myo9a myo9b pls1 pls3 pof1b tpm1 tpm2 tpm3 tpm4
twf1 twf2 wipf1

Genes annotated directly: colocalizes with, IBA (8):
aif1l, cobl, cotl1, cttn, dbn1, dbnl, hcls1, LOC101734770

Further genes annotated to more specific terms (6):
- pdlim1 (PDZ and LIM domain 1)
- ldb3 (LIM domain binding 3)
- pdlim5 (PDZ and LIM domain 5)
- pdlim3 (PDZ and LIM domain 3)
- pdlim4 (PDZ and LIM domain 4)
- specc1 (sperm antigen with calponin homology and coiled-coil domains 1)

Identifier: GO:0005884
Synonyms: microfilament
Parent terms: is a polymeric cytoskeletal fiber; part of actin cytoskeleton
Child terms with annotated genes: filamentous actin (6)
